Organism: Mus musculus
Source: MSigDB 2026.2.Mm, GO biological process

Members (136):
Akt1 Akt1s1 Alg13 Atm Atp6ap1 Atp6v0c Atp6v0d1 Atp6v1a Atp6v1d Atp6v1e1 Atxn3 Btrc C9orf72 Card11 Castor1 Castor2 Clec16a Csnk1a1 Ctns Cul1 Cul3 Depdc5 Deptor Dgkq Dyrk3
Ep300 Flcn Fnip1 Fnip2 Foxp1 Gabarap Gpr137 Gpr137b Gpr137c Gpr155 Gpr180 Gusb Ins1 Ins2 Itfg2 Kics2 Klhl22 Kptn Lamtor1 Lamtor2 Lamtor3 Lamtor4 Lamtor5 Larp1 Lars1
Mapk3 Mat2a Mfsd8 Mios Mlst8 Mtor Nlk Nmt1 Npc1 Nprl2 Nprl3 Ogt Otub1 Otud5 Otud7b Peli1 Pih1d1 Pim1 Pip4p1 Ppdpf Prkaa1 Prkaa2 Prkaca Prkacb Prmt1
Psenen Pten Rbx1 Rheb Rhebl1 Rnf152 Rnf167 Rps6ka1 Rps6ka2 Rps6ka3 Rps6ka4 Rps6ka5 Rps6ka6 Rps6kb1 Rps6kb2 Rptor Rraga Rragb Rragc Rragd Samtor Sar1a Sar1b Sec13 Seh1l
Sesn1 Sesn2 Sesn3 Shq1 Sik3 Sirt1 Slc38a9 Smcr8 Spaar Src Srms Stambpl1 Sting1 Stk11 Syk Szt2 Tbc1d7 Tbk1 Traf2 Tsc1 Tsc2 Tulp3 Ube2d1 Ube2n Ube2w
Ube3a Usp32 Usp4 Usp7 Vhl Wac Wdr24 Wdr59 Ywhag Ywhaz Zdhhc3

Gene set: GOBP_TORC1_SIGNALING
TORC1 signaling
Exact source: GO:0038202
